Factor: TRPS1 (transcriptional repressor GATA binding 1) (part 9 of 14)
Species: Homo sapiens
Database: GTRD 20.06
Method: at least one ChIP-seq meta-cluster of the factor in the promoter, -1000 to +100 bp from the transcription start site

Bound genes, continued:
GSK3B, GSK3B-DT, GSKIP, GSN, GSN-AS1, GSPT1, GSR, GSS, GSTA1, GSTA4, GSTA5, GSTCD, GSTK1, GSTM1, GSTM2, GSTM3, GSTM4, GSTM5, GSTO1, GSTO2, GSTO3P, GSTP1, GSTT4, GSTZ1, GSX1,
GSX2, GTF2A1, GTF2A1-AS1, GTF2A1L, GTF2A2, GTF2B, GTF2E1, GTF2E2, GTF2F1, GTF2F2, GTF2F2P2, GTF2H1, GTF2H2C, GTF2H3, GTF2H4, GTF2H5, GTF2I, GTF2I-AS1, GTF2IP1, GTF2IP12, GTF2IP15, GTF2IP4, GTF2IRD1, GTF2IRD1P1, GTF2IRD2,
GTF2IRD2B, GTF2IRD2P1, GTF3A, GTF3AP2, GTF3C1, GTF3C2, GTF3C2-AS1, GTF3C2-AS2, GTF3C3, GTF3C4, GTF3C5, GTF3C6, GTPBP1, GTPBP2, GTPBP3, GTPBP4, GTPBP6, GTPBP8, GTSE1, GTSE1-DT, GTSF1, GTSF1L, GUCA1A, GUCA1B, GUCA2A,
GUCA2B, GUCD1, GUCY1A1, GUCY1A2, GUCY1B1, GUCY1B2, GUCY2D, GUF1, GUK1, GULP1, GUSB, GUSBP1, GUSBP11, GUSBP12, GUSBP2, GUSBP5, GVQW3, GXYLT1, GXYLT1P5, GXYLT1P7, GXYLT2, GYG1, GYG1P1, GYG2, GYPC,
GYS1, GZF1, GZMM, H1-0, H1-1, H1-10, H1-2, H1-3, H1-4, H1-5, H1-6, H1-8, H1-9P, H2AC1, H2AC10P, H2AC11, H2AC12, H2AC13, H2AC14, H2AC15, H2AC16, H2AC17, H2AC20, H2AC21, H2AC25,
H2AC2P, H2AC4, H2AC6, H2AC7, H2AC8, H2AC9P, H2AJ, H2AX, H2AZ1, H2AZ2, H2AZ2-DT, H2BC1, H2BC10, H2BC11, H2BC12, H2BC13, H2BC14, H2BC15, H2BC16P, H2BC17, H2BC18, H2BC20P, H2BC21, H2BC26, H2BC27P,
H2BC2P, H2BC3, H2BC4, H2BC5, H2BC6, H2BC7, H2BC8, H2BC9, H2BP1, H2BP3, H2BP7, H2BP8, H2BP9, H2BW1, H2BW2, H3-3A, H3-3B, H3-4, H3-5, H3C1, H3C10, H3C11, H3C12, H3C13, H3C4,
H3C5P, H3C6, H3C8, H3C9P, H3P1, H3P13, H3P15, H3P17, H3P19, H3P20, H3P21, H3P32, H3P34, H3P36, H3P41, H3P42, H3P43, H3P7, H3P9, H3Y1, H3Y2, H4C1, H4C11, H4C12, H4C13,
H4C16, H4C2, H4C3, H4C4, H4C5, H4C6, H4C7, H4C8, H6PD, HAAO, HABP2, HABP4, HACD1, HACD2, HACD3, HACE1, HACL1, HACL2, HADH, HADHA, HADHB, HAGH, HAGHL, HAGLR, HAL,
HAMP, HAND1, HAND2, HAND2-AS1, HAO1, HAO2, HAO2-IT1, HAP1, HAPLN1, HAPLN2, HAPLN3, HAPLN4, HAPSTR1, HAPSTR2, HAR1B, HARBI1, HARS1, HARS2, HAS1, HAS2, HAS2-AS1, HAS3, HASPIN, HAT1, HAUS1,
HAUS2, HAUS3, HAUS4, HAUS5, HAUS5-DT, HAUS6, HAUS6P1, HAUS7, HAUS8, HAVCR1, HAVCR2, HAX1, HBEGF, HBM, HBP1, HBQ1, HBS1L, HBZ, HCAR1, HCCAT5, HCCS, HCCS-DT, HCFC1, HCFC1R1, HCFC2,
HCG15, HCG18, HCG20, HCG25, HCG27, HCG4P8, HCG9, HCK, HCLS1, HCN1, HCN2, HCN3, HCN4, HCP5, HCRT, HCRTR1, HCRTR2, HCST, HDAC1, HDAC10, HDAC11, HDAC11-AS1, HDAC1P2, HDAC2, HDAC3,
HDAC4, HDAC4-AS1, HDAC5, HDAC6, HDAC7, HDAC8, HDAC9, HDC, HDDC2, HDDC3, HDGF, HDGFL1, HDGFL2, HDGFL3, HDHD2, HDHD3, HDHD5, HDHD5-AS1, HDIP1, HDLBP, HDX, HEATR1, HEATR3, HEATR4, HEATR5A,
HEATR5A-DT, HEATR5B, HEATR6, HEBP1, HEBP2, HEBP2P1, HECA, HECTD1, HECTD2, HECTD3, HECTD4, HECW1, HECW2, HECW2-AS1, HEG1, HEIH, HELB, HELLS, HELQ, HELT, HELZ, HELZ2, HEMGN, HEMK1, HEMK2,
HENMT1, HEPACAM, HEPACAM2, HEPHL1, HERC1, HERC2, HERC2P2, HERC3, HERC4, HERC5, HERC6, HERPUD1, HERPUD2, HERPUD2-AS1, HES1, HES2, HES3, HES4, HES5, HES6, HES7, HESX1, HEXA, HEXA-AS1, HEXB,
HEXD, HEXIM1, HEXIM2, HEXIM2-AS2, HEY1, HEY2, HEY2-AS1, HEYL, HFE, HFM1, HGD, HGF, HGFAC, HGH1, HGS, HGSNAT, HHAT, HHATL, HHATL-AS1, HHEX, HHIP, HHIP-AS1, HHIPL1, HHIPL2, HHLA2,
HIBADH, HIBCH, HIC1, HIC2, HID1, HIF1A, HIF1A-AS3, HIF1AN, HIF1AP1, HIF3A, HIGD1A, HIGD1AP13, HIGD1B, HIGD2A, HIGD2B, HIKESHI, HIKESHIP2, HILPDA, HILPDA-AS1, HINFP, HINT1, HINT2, HINT3, HIP1, HIP1R,
HIPK1, HIPK1-AS1, HIPK2, HIPK3, HIRA, HIRIP3, HISLA, HIST1H3B, HIST1H3C, HIST2H2AA4, HIVEP1, HIVEP2, HIVEP3, HJURP, HJV, HK1, HK2, HK2-DT, HK3, HKDC1, HLA-A, HLA-B, HLA-C, HLA-DMA, HLA-DOA,
HLA-DOB, HLA-DPA1, HLA-DPB1, HLA-DQA1, HLA-DQA2, HLA-DQB1, HLA-DQB2, HLA-DRA, HLA-DRB1, HLA-DRB6, HLA-E, HLA-F, HLA-F-AS1, HLA-G, HLA-H, HLA-J, HLA-K, HLA-L, HLA-V, HLA-Z, HLCS, HLCS-AS1, HLF, HLMR1, HLTF,
HLTF-AS1, HLX, HLX-AS1, HM13, HM13-AS1, HM13-IT1, HMBOX1, HMBS, HMCES, HMCN1, HMCN2, HMG20A, HMG20B, HMGA1, HMGA2, HMGA2-AS1, HMGB1, HMGB1P11, HMGB1P36, HMGB1P39, HMGB1P50, HMGB2, HMGB3, HMGB3P16, HMGB3P22,
HMGB3P28, HMGB3P29, HMGB3P4, HMGB3P6, HMGB4, HMGCL, HMGCLL1, HMGCR, HMGCS1, HMGCS1P1, HMGCS2, HMGN1, HMGN1P12, HMGN1P15, HMGN1P16, HMGN1P17, HMGN1P31, HMGN1P32, HMGN1P33, HMGN1P34, HMGN1P5, HMGN1P9, HMGN2, HMGN3, HMGN4,
HMGN5, HMGXB3, HMGXB4, HMHB1, HMMR, HMOX1, HMOX2, HMSD, HMX1, HMX2, HMX3, HNF1A, HNF1A-AS1, HNF1B, HNF4A, HNF4A-AS1, HNF4G, HNMT, HNRNPA0, HNRNPA1, HNRNPA1P19, HNRNPA1P27, HNRNPA1P57, HNRNPA2B1, HNRNPA3,
HNRNPA3P10, HNRNPA3P12, HNRNPA3P15, HNRNPA3P2, HNRNPA3P3, HNRNPA3P7, HNRNPA3P9, HNRNPAB, HNRNPC, HNRNPCP6, HNRNPCP9, HNRNPD, HNRNPDL, HNRNPF, HNRNPH1, HNRNPH2, HNRNPH3, HNRNPK, HNRNPKP3, HNRNPL, HNRNPLL, HNRNPLP1, HNRNPM, HNRNPMP1, HNRNPMP2,
HNRNPR, HNRNPU, HNRNPUL1, HNRNPUL2, HNRNPUL2-BSCL2, HOATZ, HOGA1, HOMER1, HOMER2, HOMER3, HOMEZ, HOOK1, HOOK2, HOOK3, HOPX, HORMAD1, HORMAD2, HOTAIR, HOTAIRM1, HOXA-AS3, HOXA1, HOXA10, HOXA10-AS, HOXA10-HOXA9, HOXA11,
HOXA11-AS, HOXA13, HOXA2, HOXA3, HOXA4, HOXA5, HOXA6, HOXA7, HOXA9, HOXB-AS1, HOXB-AS3, HOXB-AS4, HOXB1, HOXB13, HOXB2, HOXB3, HOXB5, HOXB6, HOXB7, HOXB8, HOXB9, HOXC-AS1, HOXC-AS2, HOXC10, HOXC11,
HOXC12, HOXC13, HOXC13-AS, HOXC4, HOXC5, HOXC6, HOXC8, HOXC9, HOXD1, HOXD10, HOXD11, HOXD13, HOXD3, HOXD4, HOXD8, HOXD9, HP, HP1BP3, HPCA, HPCAL1, HPCAL4, HPD, HPDL, HPF1, HPGD,
HPN, HPN-AS1, HPRT1, HPS1, HPS3, HPS4, HPS5, HPS6, HPSE, HPSE2, HPX, HPYR1, HR, HRAS, HRAT17, HRC, HRCT1, HRG, HRH1, HRH2, HRH3, HRH4, HRK, HROB, HS1BP3,
HS2ST1, HS3ST1, HS3ST2, HS3ST3A1, HS3ST3B1, HS3ST5, HS3ST6, HS6ST1, HS6ST2, HS6ST3, hsa-mir-423, HSBP1, HSBP1L1, HSCB, HSD11B1-AS1, HSD11B1L, HSD11B2, HSD17B1, HSD17B1-AS1, HSD17B10, HSD17B11, HSD17B12, HSD17B14, HSD17B1P1, HSD17B2,
HSD17B3, HSD17B4, HSD17B6, HSD17B7, HSD17B7P2, HSD17B8, HSD3B1, HSD3B7, HSD52, HSDL1, HSDL2, HSF1, HSF2, HSF2BP, HSF4, HSF5, HSFY1P1, HSH2D, HSP90AA1, HSP90AB1, HSP90B1, HSP90B2P, HSP90B3P, HSPA12A, HSPA12A-AS1,
HSPA12B, HSPA13, HSPA14, HSPA1A, HSPA1B, HSPA1L, HSPA2, HSPA2-AS1, HSPA4, HSPA4L, HSPA5, HSPA5-DT, HSPA5P1, HSPA6, HSPA7, HSPA8, HSPA8P3, HSPA8P7, HSPA9, HSPB1, HSPB2, HSPB2-C11orf52, HSPB3, HSPB6, HSPB7,
HSPB8, HSPB9, HSPBAP1, HSPBP1, HSPD1, HSPD1P5, HSPE1, HSPE1-MOB4, HSPE1P22, HSPE1P24, HSPE1P27, HSPG2, HSPH1, HTATIP2, HTATSF1, HTD2, HTR1A, HTR1B, HTR1D, HTR1E, HTR2A, HTR2C, HTR3A, HTR3C, HTR3E,
HTR4, HTR5A, HTR5BP, HTR6, HTR7, HTR7P1, HTRA1, HTRA2, HTRA3, HTT, HTT-AS, HUNK, HUS1, HUS1B, HUWE1, HVCN1, HYAL1, HYAL2, HYAL3, HYCC1, HYCC2, HYDIN, HYI, HYI-AS1, HYKK,
HYLS1, HYMAI, HYOU1, HYPK, IAH1, IARS1, IARS2, IBA57, IBA57-DT, IBTK, ICA1, ICA1L, ICAM1, ICAM2, ICAM3, ICAM4-AS1, ICAM5, ICE1, ICE2, ICMT, ICMT-DT, ID1, ID2, ID2-AS1, ID3,
ID4, IDE, IDH1, IDH1-AS1, IDH2, IDH3A, IDH3B, IDH3G, IDI1, IDI2, IDI2-AS1, IDNK, IDO1, IDS, IDUA, IER2, IER3, IER3IP1, IER5, IER5L, IFFO1, IFFO2, IFI16, IFI27, IFI27L1,
IFI27L2, IFI30, IFI35, IFI44L, IFI6, IFIH1, IFIT2, IFIT3, IFIT5, IFITM1, IFITM10, IFITM2, IFITM3, IFITM3P2, IFITM9P, IFNA11P, IFNA4, IFNAR1, IFNAR2, IFNGR1, IFNGR2, IFNL1, IFNL3, IFNL4, IFNL4P1,
IFNLR1, IFNW1, IFNWP19, IFRD1, IFRD2, IFT122, IFT140, IFT172, IFT20, IFT22, IFT25, IFT27, IFT38, IFT43, IFT46, IFT52, IFT54, IFT56, IFT57, IFT70A, IFT70B, IFT74, IFT74-AS1, IFT80, IFT81,
IFT88, IFTAP, IGBP1, IGBP1C, IGDCC3, IGDCC4, IGF1R, IGF2, IGF2-AS, IGF2BP1, IGF2BP2, IGF2BP2-AS1, IGF2BP3, IGF2R, IGFBP2, IGFBP3, IGFBP4, IGFBP5, IGFBP6, IGFBP7, IGFBP7-AS1, IGFBPL1, IGFL1, IGFL1P2, IGFL2,
IGFL2-AS1, IGFL4, IGFLR1, IGFN1, IGHA2, IGHD, IGHD1-14, IGHD2-2, IGHD2-21, IGHD3-22, IGHD5-24, IGHD6-13, IGHE, IGHEP1, IGHEP2, IGHJ3, IGHJ3P, IGHJ4, IGHJ5, IGHJ6, IGHMBP2, IGHV1-24, IGHV1-3, IGHV5-78, IGHV7-34-1,
IGHV7-56, IGHVII-44-2, IGKC, IGKV2-18, IGKV3-7, IGKV6D-41, IGLC2, IGLC5, IGLCOR22-2, IGLJ5, IGLJ7, IGLL1, IGLL5, IGLV1-36, IGLV1-40, IGLV1-44, IGLV1-47, IGLV1-51, IGLV11-55, IGLV2-11, IGLV2-18, IGLV2-33, IGLV2-8, IGLV3-10, IGLV3-12,
IGLV3-15, IGLV3-21, IGLV3-27, IGLV3-7, IGLV3-9, IGLV4-60, IGLV4-69, IGLV5-45, IGLV5-48, IGLV6-57, IGLV7-43, IGLV9-49, IGLVI-42, IGLVI-63, IGLVI-70, IGLVIV-53, IGLVV-58, IGLVV-66, IGLVVII-41-1, IGSF1, IGSF10, IGSF11, IGSF21, IGSF22, IGSF23,
IGSF3, IGSF5, IGSF6, IGSF8, IGSF9, IGSF9B, IHH, IHO1, IK, IKBIP, IKBKB, IKBKB-DT, IKBKE, IKBKG, IKBKGP1, IKZF1, IKZF2, IKZF3, IKZF4, IKZF5, IL10, IL10RA, IL10RB, IL11, IL11RA,
IL12A, IL12A-AS1, IL12B, IL12RB1, IL12RB2, IL13, IL13RA1, IL13RA2, IL15, IL15RA, IL16, IL17B, IL17C, IL17D, IL17RA, IL17RB, IL17RC, IL17RD, IL17RE, IL17REL, IL18, IL18R1, IL19, IL1B, IL1R1,
IL1R2, IL1RAP, IL1RAPL2, IL1RN, IL20, IL20RA, IL21R, IL21R-AS1, IL22RA1, IL23A, IL23R, IL24, IL27, IL27RA, IL2RA, IL2RB, IL2RG, IL3, IL31RA, IL32, IL33R, IL34, IL36R, IL36RN, IL38,
IL40, IL4I1, IL4R, IL5, IL5RA, IL6, IL6-AS1, IL6R, IL6R-AS1, IL6RP1, IL6ST, IL6ST-DT, IL7, IL7R, IL9, IL9R, IL9RP4, IL9RP5, IL9RP6, ILDR1, ILDR2, ILF2, ILF2P1, ILF3, ILF3-DT,
ILK, ILKAP, ILRUN, ILRUN-AS1, IMMP1L, IMMP1LP3, IMMP2L, IMMT, IMMTP1, IMP3, IMP3P2, IMP4, IMPA1, IMPA2, IMPACT, IMPDH1, IMPDH1P10, IMPDH2, IMPG1, INA, INAFM1, INAFM2, INAVA, INCA1, INCENP,
INF2, ING1, ING2, ING2-DT, ING3, ING4, ING5, INGX, INHA, INHBA, INHBB, INHBC, INHBE, INIP, INKA1, INKA2, INKA2-AS1, INMT, INMT-MINDY4, INO80, INO80B, INO80B-WBP1, INO80C, INO80D, INO80E,
INPP1, INPP4A, INPP4B, INPP5A, INPP5B, INPP5D, INPP5E, INPP5F, INPP5J, INPP5K, INPPL1, INSC, INSIG1, INSIG1-DT, INSIG2, INSL3, INSL4, INSL5, INSL6, INSM1, INSM2, INSR, INSRR, INSYN1, INSYN2A,
INSYN2B, INTS1, INTS10, INTS11, INTS12, INTS13, INTS14, INTS15, INTS2, INTS3, INTS4, INTS5, INTS6, INTS6-AS1, INTS6L, INTS6L-AS1, INTS6P1, INTS7, INTS8, INTS9, INTU, INVS, IP6K1, IP6K2, IP6K3,
IPCEF1, IPMK, IPO11, IPO13, IPO4, IPO5, IPO7, IPO8, IPO9, IPO9-AS1, IPPK, IQANK1, IQCB1, IQCC, IQCE, IQCF1, IQCF4P, IQCF6, IQCH, IQCH-AS1, IQCK, IQCK-AS1, IQCN, IQGAP1, IQGAP2,
IQGAP3, IQSEC1, IQSEC2, IQSEC3, IQSEC3-AS3, IQSEC3P2, IQSEC3P3, IQUB, IRAG1, IRAG1-AS1, IRAG2, IRAK1, IRAK1BP1, IRAK2, IRAK3, IRAK4, IREB2, IRF1, IRF2, IRF2-DT, IRF2BP1, IRF2BP2, IRF2BPL, IRF3, IRF4,
IRF5, IRF6, IRF7, IRF8, IRF9, IRGC, IRGM, IRGQ, IRS1, IRS2, IRS4, IRX1, IRX2, IRX3, IRX4, IRX4-DT, IRX5, IRX6, ISCA1, ISCA2, ISCU, ISG15, ISG20, ISG20L2, ISL1,
ISL1-DT, ISL2, ISLR, ISLR2, ISLR2-AS1, ISM1, ISM2, ISOC1, ISOC2, IST1, ISY1, ISY1-RAB43, ISYNA1, ITCH, ITFG1, ITFG2, ITFG2-AS1, ITGA1, ITGA10, ITGA11, ITGA2, ITGA2-AS1, ITGA2B, ITGA3, ITGA4,
ITGA5, ITGA6, ITGA7, ITGA8, ITGA9, ITGA9-AS1, ITGAE, ITGAL, ITGAM, ITGAV, ITGAX, ITGB1, ITGB1-DT, ITGB1BP1, ITGB2, ITGB2-AS1, ITGB3, ITGB3BP, ITGB4, ITGB5, ITGB7, ITGB8, ITGB8-AS1, ITGBL1, ITIH1,
ITIH2, ITIH3, ITIH4, ITIH4-AS1, ITIH5, ITIH6, ITK, ITLN1, ITLN2, ITM2A, ITM2B, ITM2BP1, ITM2C, ITPA, ITPK1, ITPK1-AS1, ITPKA, ITPKB, ITPKB-IT1, ITPKC, ITPR1, ITPR1-DT, ITPR2, ITPR3, ITPRID1,
ITPRID2, ITPRIP, ITPRIPL1, ITPRIPL2, ITSN1, ITSN2, IVD, IVNS1ABP, IWS1, IZUMO1, IZUMO2, IZUMO4, JADE1, JADE2, JADE3, JAG1, JAG2, JAGN1, JAK1, JAK2, JAK3, JAKMIP1, JAKMIP1-DT, JAKMIP2, JAKMIP3,
JAM2, JAM3, JAML, JARID2, JARID2-AS1, JAZF1, JCAD, JCADP1, JDP2, JKAMP, JMJD1C, JMJD1C-AS1, JMJD4, JMJD4P1, JMJD6, JMJD7, JMJD7-PLA2G4B, JMJD8, JMY, JOSD1, JOSD2, JPH1, JPH2, JPH3, JPH4,
JPT1, JPT2, JPX, JRK, JRKL, JSRP1, JTB, JTB-DT, JTBP1, JUN, JUNB, JUND, JUP, KALRN, KANK1, KANK1-AS1, KANK2, KANK3, KANK4, KANSL1, KANSL1-AS1, KANSL1L, KANSL2, KANSL3, KANTR,
KARS1, KARS1P2, KASH5, KAT14, KAT2A, KAT2B, KAT5, KAT6A, KAT6B, KAT7, KAT8, KATNA1, KATNAL1, KATNAL2, KATNB1, KATNBL1, KATNBL1P1, KATNIP, KAZALD1, KAZALD1-DT, KAZN, KBTBD11, KBTBD11-AS1, KBTBD11-OT1, KBTBD12,
KBTBD13, KBTBD2, KBTBD3, KBTBD4, KBTBD6, KBTBD6-DT, KBTBD7, KBTBD8, KC6, KC877392.1, KCMF1, KCNA1, KCNA2, KCNA3, KCNA4, KCNA5, KCNA6, KCNA6-AS1, KCNA7, KCNAB1, KCNAB2, KCNAB3, KCNB1, KCNB2, KCNC1,
KCNC2, KCNC3, KCNC4, KCNC4-DT, KCND1, KCND2, KCND3, KCNE1, KCNE3, KCNE5, KCNF1, KCNG1, KCNG2, KCNG3, KCNG4, KCNH1, KCNH2, KCNH3, KCNH4, KCNH5, KCNH6, KCNH7, KCNH8, KCNIP1, KCNIP1-AS1,
KCNIP1-OT1, KCNIP2, KCNIP2-AS1, KCNIP3, KCNIP4, KCNJ1, KCNJ10, KCNJ11, KCNJ12, KCNJ13, KCNJ14, KCNJ15, KCNJ2, KCNJ2-AS1, KCNJ3, KCNJ4, KCNJ5, KCNJ5-AS1, KCNJ6, KCNJ8, KCNJ9, KCNK1, KCNK10, KCNK12, KCNK13,
KCNK15, KCNK16, KCNK17, KCNK2, KCNK3, KCNK4, KCNK4-CATSPERZ, KCNK5, KCNK6, KCNK7, KCNK9, KCNMA1, KCNMA1-AS1, KCNMB1, KCNMB3, KCNMB4, KCNN1, KCNN2, KCNN3, KCNN4, KCNQ1, KCNQ1DN, KCNQ1OT1, KCNQ2, KCNQ3,
KCNQ4, KCNQ5, KCNQ5-AS1, KCNS1, KCNS2, KCNS3, KCNT1, KCNT2, KCNV1, KCP, KCTD1, KCTD10, KCTD11, KCTD12, KCTD13, KCTD14, KCTD15, KCTD16, KCTD17, KCTD18, KCTD19, KCTD2, KCTD20, KCTD21, KCTD21-AS1,
KCTD3, KCTD5, KCTD6, KCTD7, KCTD8, KCTD9, KDELR1, KDELR2, KDELR3, KDF1, KDM1A, KDM1B, KDM2A, KDM2B, KDM3A, KDM3B, KDM4A, KDM4B, KDM4C, KDM4D, KDM5A, KDM5B, KDM5C, KDM6A, KDM6B,
KDM7A, KDM7A-DT, KDM8, KDR, KDSR, KDSR-DT, KEAP1, KEL, KF456478.1, KF459542.1, KGD4, KHDC1, KHDC1-AS1, KHDC1L, KHDC3L, KHDC4, KHDRBS1, KHDRBS3, KHK, KHNYN, KHSRP, KHSRPP1, KIAA0040, KIAA0232, KIAA0319,
KIAA0319L, KIAA0513, KIAA0586, KIAA0753, KIAA0825, KIAA0930, KIAA1143, KIAA1143P2, KIAA1191, KIAA1191P2, KIAA1210, KIAA1217, KIAA1328, KIAA1328P1, KIAA1549, KIAA1586, KIAA1614, KIAA1614-AS1, KIAA1671, KIAA1671-AS1, KIAA1755, KIAA1958, KIAA2012, KIAA2013, KIAA2013P1,
KICS2, KIDINS220, KIF11, KIF12, KIF13A, KIF13B, KIF14, KIF15, KIF16B, KIF17, KIF18A, KIF18B, KIF19, KIF1A, KIF1B, KIF1C, KIF20A, KIF20B, KIF21A, KIF21B, KIF22, KIF23, KIF23-AS1, KIF25, KIF26A,
KIF26B, KIF26B-AS1, KIF27, KIF2A, KIF2B, KIF2C, KIF3A, KIF3AP1, KIF3B, KIF3C, KIF4A, KIF4B, KIF5A, KIF5B, KIF5C, KIF6, KIF7, KIF9, KIFAP3, KIFBP, KIFC1, KIFC2, KIFC3, KILH, KIN,
KIR2DL3, KIR2DL4, KIR2DP1, KIR2DS4, KIR3DL1, KIR3DL2, KIR3DL3, KIR3DP1, KIR3DX1, KIRREL1, KIRREL2, KIRREL3, KIRREL3-AS3, KISS1, KISS1R, KIT, KITLG, KIZ, KL, KLC1, KLC2, KLC3, KLC4, KLF1, KLF10,
KLF11, KLF13, KLF14, KLF15, KLF16, KLF17, KLF17P2, KLF2, KLF2-DT, KLF2P2, KLF2P4, KLF3, KLF4, KLF5, KLF6, KLF7, KLF8, KLHDC1, KLHDC10, KLHDC2, KLHDC3, KLHDC4, KLHDC7A, KLHDC7B, KLHDC7B-DT,
KLHDC8A, KLHDC8B, KLHDC9, KLHL10, KLHL11, KLHL12, KLHL13, KLHL14, KLHL15, KLHL17, KLHL18, KLHL2, KLHL20, KLHL21, KLHL22, KLHL24, KLHL25, KLHL25P1, KLHL26, KLHL27, KLHL28, KLHL29, KLHL3, KLHL30, KLHL31,
KLHL32, KLHL33, KLHL34, KLHL35, KLHL36, KLHL38, KLHL4, KLHL40, KLHL42, KLHL5, KLHL6-AS1, KLHL7, KLHL8, KLHL9, KLK1, KLK10, KLK11, KLK12, KLK13, KLK15, KLK2, KLK4, KLK5, KLK6, KLK7,
KLK8, KLKB1, KLLN, KLRC1, KLRC2, KLRD1, KLRG1, KLRG2, KLRK1, KMO, KMT2A, KMT2B, KMT2C, KMT2D, KMT2E, KMT5A, KMT5AP2, KMT5AP3, KMT5B, KMT5C, KNCN, KNDC1, KNL1, KNOP1, KNSTRN,
KNTC1, KPNA1, KPNA2, KPNA3, KPNA4, KPNA4P1, KPNA5, KPNA6, KPNA7, KPNB1, KPNB1-DT, KPTN, KRABD1, KRABD2, KRABD3, KRABD4, KRABD5, KRAS, KRCC1, KREMEN1, KREMEN2, KRI1, KRIT1, KRR1, KRT10,
KRT10-AS1, KRT13, KRT14, KRT15, KRT16, KRT16P3, KRT16P6, KRT17, KRT17P6, KRT18, KRT18P1, KRT18P11, KRT18P12, KRT18P13, KRT18P14, KRT18P16, KRT18P17, KRT18P18, KRT18P20, KRT18P21, KRT18P24, KRT18P25, KRT18P26, KRT18P28, KRT18P3,
KRT18P31, KRT18P32, KRT18P35, KRT18P36, KRT18P37, KRT18P38, KRT18P39, KRT18P4, KRT18P41, KRT18P42, KRT18P44, KRT18P45, KRT18P46, KRT18P48, KRT18P5, KRT18P51, KRT18P52, KRT18P53, KRT18P55, KRT18P56, KRT18P57, KRT18P58, KRT18P59, KRT18P62, KRT18P64,
KRT18P67, KRT18P68, KRT18P9, KRT19, KRT19P1, KRT19P2, KRT2, KRT20, KRT222, KRT223P, KRT23, KRT24, KRT25, KRT27, KRT3, KRT32, KRT33B, KRT34, KRT36, KRT37, KRT38, KRT39, KRT4, KRT40, KRT42P,
KRT5, KRT6A, KRT6B, KRT7, KRT7-AS, KRT72, KRT73, KRT73-AS1, KRT75, KRT76, KRT78, KRT79, KRT8, KRT80, KRT81, KRT85, KRT86, KRT87P, KRT89P, KRT8P10, KRT8P12, KRT8P14, KRT8P15, KRT8P17, KRT8P18,
KRT8P19, KRT8P22, KRT8P25, KRT8P28, KRT8P31, KRT8P32, KRT8P33, KRT8P35, KRT8P36, KRT8P37, KRT8P39, KRT8P41, KRT8P46, KRT8P47, KRT8P5, KRT8P8, KRT8P9, KRT9, KRTAP1-3, KRTAP1-4, KRTAP1-5, KRTAP10-1, KRTAP10-10, KRTAP10-12, KRTAP10-2,
KRTAP10-6, KRTAP10-9, KRTAP12-1, KRTAP12-2, KRTAP12-3, KRTAP12-5P, KRTAP13-4, KRTAP15-1, KRTAP17-1, KRTAP19-2, KRTAP19-3, KRTAP2-1, KRTAP2-3, KRTAP2-4, KRTAP26-1, KRTAP3-1, KRTAP3-3, KRTAP3-4P, KRTAP4-1, KRTAP4-11, KRTAP4-12, KRTAP4-16, KRTAP4-2, KRTAP4-3, KRTAP4-4,
KRTAP4-5, KRTAP4-6, KRTAP4-7, KRTAP4-8, KRTAP4-9, KRTAP5-11, KRTAP5-14P, KRTAP5-4, KRTAP5-5, KRTAP5-9, KRTAP5-AS1, KRTAP6-1, KRTAP8-1, KRTAP9-1, KRTAP9-4, KRTAP9-9, KRTCAP2, KRTCAP3, KRTDAP, KSR1, KSR2, KTI12, KTN1, KTN1-AS1, KU-MEL-3,
KXD1, KY, KYAT1, KYAT3, KYNU, L1CAM, L1CAM-AS1, L1TD1, L2HGDH, L34079.2, L34079.3, L3HYPDH, L3MBTL1, L3MBTL2, L3MBTL3, L3MBTL4, LACC1, LACRT, LACTB, LACTB2, LACTB2-AS1, LACTBL1, LAD1, LAGE3, LAIR1,
LAIR2, LAMA1, LAMA2, LAMA3, LAMA4, LAMA5, LAMA5-AS1, LAMB1, LAMB2, LAMB3, LAMB4, LAMC1, LAMC2, LAMC3, LAMP1, LAMP2, LAMP3, LAMTOR1, LAMTOR2, LAMTOR3, LAMTOR4, LAMTOR5, LAMTOR5-AS1, LANCL1, LANCL2,
LANCL3, LAP3, LAP3P1, LAP3P2, LAPTM4A, LAPTM4B, LAPTM5, LARGE-AS1, LARGE1, LARGE1-AS1, LARGE2, LARP1, LARP1B, LARP1BP1, LARP1BP2, LARP4, LARP4B, LARP4B-DT, LARP6, LARP7, LARP7P1, LARP7P2, LARS1, LARS2, LAS1L,
LASP1, LASP1NB, LAT, LAT2, LATS1, LATS2, LAX1, LAYN, LBH, LBHD1, LBHD2, LBR, LBX1, LBX1-AS1, LBX2, LBX2-AS1, LCA5, LCA5L, LCAT, LCDR, LCE2D, LCE3A, LCE3B, LCE3D, LCE6A,
LCEP1, LCIIAR, LCK, LCLAT1, LCMT1, LCMT1-AS1, LCMT1-AS2, LCMT2, LCN10, LCN12, LCN15, LCN1P1, LCN2, LCN6, LCN8, LCN9, LCNL1, LCOR, LCORL, LCP1, LCP2, LCT, LCT-AS1, LCTL, LDAF1,
LDAH, LDB1, LDB3, LDC1P, LDHA, LDHAL6A, LDHAL6B, LDHB, LDHBP1, LDHC, LDHD, LDLR, LDLRAD1, LDLRAD2, LDLRAD3, LDLRAD4, LDLRAD4-AS1, LDLRAD4-AS3, LDLRAP1, LDOC1, LEF1, LEF1-AS1, LEFTY1, LEFTY2, LEFTY3P,
LEKR1, LEMD1, LEMD1-AS1, LEMD1-DT, LEMD2, LEMD3, LENEP, LENG1, LENG8, LENG8-AS1, LENG9, LEO1, LEP, LEPR, LEPROT, LEPROTL1, LERFS, LETM1, LETM1P1, LETM2, LETMD1, LETR1, LEUTX, LFNG, LGALS1,
LGALS12, LGALS13, LGALS2, LGALS3, LGALS3BP, LGALS4, LGALS7B, LGALS8, LGALS9, LGALS9C, LGALSL, LGI1, LGI2, LGI3, LGI4, LGMN, LGR4, LGR4-AS1, LGR5, LGR6, LHB, LHCGR, LHFPL1, LHFPL2, LHFPL3,
LHFPL3-AS1, LHFPL4, LHFPL5, LHFPL6, LHFPL7, LHPP, LHX1, LHX1-DT, LHX2, LHX2-AS1, LHX3, LHX4, LHX5, LHX6, LHX9, LIAS, LIAT1, LIF, LIF-AS1, LIF-AS2, LIFR, LIFR-AS1, LIG1, LIG3, LIG4,
LILRA2, LILRA4, LILRA5, LILRA6, LILRB1, LILRB3, LILRB4, LILRB5, LILRP2, LIMA1, LIMCH1, LIMD1, LIMD2, LIME1, LIMK1, LIMK2, LIMS1, LIMS1-AS1, LIMS2, LIN28A, LIN28B, LIN28B-AS1, LIN37, LIN52, LIN54,
LIN7B, LIN7C, LIN9, LINC-PINT, LINC00028, LINC00051, LINC00052, LINC00106, LINC00112, LINC00113, LINC00160, LINC00161, LINC00163, LINC00165, LINC00173, LINC00174, LINC00189, LINC00200, LINC00216, LINC00222, LINC00229, LINC00237, LINC00239, LINC00240, LINC00244,
LINC00261, LINC00294, LINC00297, LINC00301, LINC00303, LINC00309, LINC00311, LINC00316, LINC00323, LINC00324, LINC00327, LINC00330, LINC00334, LINC00336, LINC00339, LINC00343, LINC00345, LINC00347, LINC00351, LINC00354, LINC00355, LINC00364, LINC00365, LINC00376, LINC00383,
LINC00385, LINC00396, LINC00426, LINC00445, LINC00452, LINC00454, LINC00460, LINC00462, LINC00466, LINC00467, LINC00469, LINC00471, LINC00472, LINC00473, LINC00479, LINC00484, LINC00485, LINC00486, LINC00487, LINC00488, LINC00489, LINC00491, LINC00494, LINC00499, LINC00501,
LINC00506, LINC00513, LINC00520, LINC00523, LINC00533, LINC00536, LINC00540, LINC00543, LINC00552, LINC00554, LINC00561, LINC00567, LINC00570, LINC00574, LINC00578, LINC00581, LINC00583, LINC00589, LINC00601, LINC00602, LINC00604, LINC00605, LINC00606, LINC00607, LINC00609,
LINC00612, LINC00616, LINC00619, LINC00620, LINC00622, LINC00624, LINC00628, LINC00629, LINC00632, LINC00635, LINC00639, LINC00641, LINC00642, LINC00652, LINC00654, LINC00658, LINC00659, LINC00661, LINC00662, LINC00664, LINC00665, LINC00667, LINC00668, LINC00670, LINC00680,
LINC00682, LINC00685, LINC00687, LINC00689, LINC00690, LINC00703, LINC00705, LINC00706, LINC00707, LINC00708, LINC00709, LINC00710, LINC00837, LINC00839, LINC00841, LINC00845, LINC00846, LINC00847, LINC00853, LINC00856, LINC00857, LINC00862, LINC00863, LINC00868, LINC00869,
LINC00870, LINC00877, LINC00879, LINC00880, LINC00881, LINC00885, LINC00886, LINC00892, LINC00896, LINC00898, LINC00901, LINC00904, LINC00908, LINC00910, LINC00917, LINC00921, LINC00922, LINC00926, LINC00929, LINC00933, LINC00937, LINC00939, LINC00940, LINC00941, LINC00942,
LINC00943, LINC00945, LINC00954, LINC00957, LINC00960, LINC00964, LINC00968, LINC00971, LINC00972, LINC00974, LINC00989, LINC00994, LINC00996, LINC01003, LINC01010, LINC01011, LINC01012, LINC01013, LINC01014, LINC01015, LINC01016, LINC01018, LINC01022, LINC01044, LINC01056,
LINC01082, LINC01087, LINC01089, LINC01090, LINC01091, LINC01093, LINC01097, LINC01098, LINC01101, LINC01104, LINC01108, LINC01111, LINC01115, LINC01116, LINC01121, LINC01124, LINC01126, LINC01128, LINC01132, LINC01133, LINC01134, LINC01139, LINC01140, LINC01143, LINC01144,
LINC01145, LINC01148, LINC01149, LINC01152, LINC01159, LINC01162, LINC01168, LINC01179, LINC01180, LINC01191, LINC01192, LINC01194, LINC01198, LINC01201, LINC01203, LINC01204, LINC01205, LINC01206, LINC01209, LINC01210, LINC01224, LINC01227, LINC01229, LINC01231, LINC01233,
LINC01234, LINC01239, LINC01249, LINC01250, LINC01251, LINC01252, LINC01254, LINC01257, LINC01260, LINC01264, LINC01266, LINC01270, LINC01271, LINC01273, LINC01275, LINC01276, LINC01278, LINC01280, LINC01285, LINC01287, LINC01291, LINC01293, LINC01300, LINC01303, LINC01304,
LINC01305, LINC01310, LINC01315, LINC01317, LINC01322, LINC01331, LINC01336, LINC01342, LINC01347, LINC01348, LINC01350, LINC01352, LINC01353, LINC01354, LINC01356, LINC01359, LINC01363, LINC01366, LINC01376, LINC01381, LINC01391, LINC01392, LINC01395, LINC01397, LINC01398,
LINC01399, LINC01402, LINC01409, LINC01410, LINC01411, LINC01414, LINC01419, LINC01426, LINC01427, LINC01429, LINC01431, LINC01433, LINC01435, LINC01444, LINC01446, LINC01447, LINC01448, LINC01451, LINC01460, LINC01465, LINC01467, LINC01471, LINC01482, LINC01483, LINC01484,
LINC01485, LINC01487, LINC01494, LINC01497, LINC01498, LINC01500, LINC01501, LINC01502, LINC01503, LINC01508, LINC01511, LINC01513, LINC01516, LINC01518, LINC01523, LINC01524, LINC01525, LINC01526, LINC01527, LINC01531, LINC01535, LINC01537, LINC01547, LINC01549, LINC01550,
LINC01551, LINC01553, LINC01554, LINC01555, LINC01558, LINC01559, LINC01561, LINC01563, LINC01567, LINC01569, LINC01572, LINC01574, LINC01581, LINC01582, LINC01585, LINC01586, LINC01587, LINC01589, LINC01591, LINC01600, LINC01605, LINC01606, LINC01607, LINC01609, LINC01611,
LINC01619, LINC01623, LINC01629, LINC01634, LINC01635, LINC01637, LINC01638, LINC01641, LINC01647, LINC01648, LINC01656, LINC01657, LINC01664, LINC01667, LINC01668, LINC01671, LINC01676, LINC01679, LINC01681, LINC01682, LINC01686, LINC01692, LINC01694, LINC01696, LINC01703,
LINC01704, LINC01708, LINC01711, LINC01716, LINC01726, LINC01730, LINC01732, LINC01736, LINC01738, LINC01739, LINC01742, LINC01744, LINC01745, LINC01748, LINC01750, LINC01753, LINC01757, LINC01762, LINC01766, LINC01767, LINC01770, LINC01775, LINC01776, LINC01778, LINC01779,
LINC01780, LINC01781, LINC01783, LINC01787, LINC01788, LINC01794, LINC01806, LINC01807, LINC01811, LINC01812, LINC01815, LINC01816, LINC01817, LINC01818, LINC01819, LINC01820, LINC01824, LINC01825, LINC01826, LINC01827, LINC01829, LINC01833, LINC01837, LINC01840, LINC01843,
LINC01844, LINC01849, LINC01852, LINC01856, LINC01858, LINC01864, LINC01872, LINC01875, LINC01876, LINC01880, LINC01884, LINC01890, LINC01891, LINC01893, LINC01895, LINC01902, LINC01903, LINC01906, LINC01907, LINC01910, LINC01914, LINC01915, LINC01920, LINC01923, LINC01925,
LINC01931, LINC01944, LINC01946, LINC01947, LINC01950, LINC01956, LINC01960, LINC01962, LINC01968, LINC01969, LINC01970, LINC01972, LINC01973, LINC01978, LINC01979, LINC01980, LINC01985, LINC01988, LINC01989, LINC01990, LINC01993, LINC01999, LINC02002, LINC02014, LINC02015,
LINC02018, LINC02022, LINC02024, LINC02026, LINC02028, LINC02029, LINC02032, LINC02037, LINC02043, LINC02055, LINC02057, LINC02067, LINC02068, LINC02069, LINC02071, LINC02072, LINC02074, LINC02075, LINC02078, LINC02080, LINC02082, LINC02090, LINC02093, LINC02097, LINC02098,
LINC02102, LINC02104, LINC02108, LINC02111, LINC02112, LINC02118, LINC02120, LINC02124, LINC02125, LINC02128, LINC02130, LINC02139, LINC02140, LINC02142, LINC02148, LINC02149, LINC02160, LINC02166, LINC02167, LINC02168, LINC02171, LINC02172, LINC02173, LINC02175, LINC02179,
LINC02181, LINC02189, LINC02192, LINC02193, LINC02199, LINC02202, LINC02204, LINC02205, LINC02210, LINC02210-CRHR1, LINC02212, LINC02213, LINC02218, LINC02219, LINC02225, LINC02226, LINC02236, LINC02241, LINC02243, LINC02244, LINC02245, LINC02247, LINC02249, LINC02251, LINC02253,
LINC02259, LINC02265, LINC02268, LINC02271, LINC02274, LINC02275, LINC02276, LINC02280, LINC02281, LINC02282, LINC02288, LINC02289, LINC02292, LINC02293, LINC02303, LINC02307, LINC02317, LINC02318, LINC02321, LINC02323, LINC02324, LINC02325, LINC02328, LINC02331, LINC02339,
LINC02343, LINC02345, LINC02346, LINC02347, LINC02348, LINC02351, LINC02352, LINC02356, LINC02361, LINC02363, LINC02366, LINC02368, LINC02371, LINC02372, LINC02377, LINC02381, LINC02389, LINC02391, LINC02395, LINC02396, LINC02403, LINC02404, LINC02408, LINC02410, LINC02412,
LINC02418, LINC02420, LINC02432, LINC02444, LINC02445, LINC02453, LINC02454, LINC02458, LINC02470, LINC02472, LINC02473, LINC02476, LINC02481, LINC02482, LINC02487, LINC02504, LINC02506, LINC02518, LINC02521, LINC02522, LINC02525, LINC02526, LINC02532, LINC02535, LINC02540,
LINC02541, LINC02542, LINC02547, LINC02550, LINC02552, LINC02554, LINC02561, LINC02569, LINC02572, LINC02576, LINC02577, LINC02579, LINC02583, LINC02587, LINC02590, LINC02593, LINC02594, LINC02596, LINC02603, LINC02608, LINC02609, LINC02610, LINC02611, LINC02613, LINC02614,
LINC02615, LINC02620, LINC02623, LINC02633, LINC02639, LINC02641, LINC02643, LINC02649, LINC02652, LINC02654, LINC02662, LINC02665, LINC02669, LINC02671, LINC02674, LINC02679, LINC02682, LINC02684, LINC02685, LINC02688, LINC02693, LINC02709, LINC02710, LINC02715, LINC02716,
LINC02721, LINC02722, LINC02724, LINC02725, LINC02728, LINC02729, LINC02731, LINC02733, LINC02734, LINC02737, LINC02739, LINC02742, LINC02746, LINC02747, LINC02749, LINC02753, LINC02756, LINC02757, LINC02760, LINC02761, LINC02762, LINC02764, LINC02766, LINC02774, LINC02777,
LINC02783, LINC02784, LINC02791, LINC02798, LINC02800, LINC02804, LINC02809, LINC02815, LINC02818, LINC02828, LINC02831, LINC02843, LINC02844, LINC02845, LINC02846, LINC02848, LINC02851, LINC02855, LINC02862, LINC02863, LINC02864, LINC02868, LINC02869, LINC02870, LINC02872
